microRNA set: dopamine receptor signaling pathway
Species: Mus musculus
Database: miEAA, miRPathDB GO Biological process mature

microRNAs (1):
mmu-miR-16-5p
